Organism: Homo sapiens
Source: miEAA, miRTarBase mature

microRNAs (44):
hsa-miR-1228-3p, hsa-miR-1273h-5p, hsa-miR-149-3p, hsa-miR-197-3p, hsa-miR-219a-1-3p, hsa-miR-24-3p, hsa-miR-28-3p, hsa-miR-28-5p, hsa-miR-30b-3p, hsa-miR-30c-1-3p, hsa-miR-30c-2-3p, hsa-miR-3122, hsa-miR-3127-3p, hsa-miR-342-3p, hsa-miR-3689a-3p, hsa-miR-3689b-3p, hsa-miR-3689c, hsa-miR-377-5p, hsa-miR-383-3p, hsa-miR-3913-5p, hsa-miR-4284, hsa-miR-450a-1-3p, hsa-miR-4728-5p, hsa-miR-548a-3p, hsa-miR-548ar-3p,
hsa-miR-548az-3p, hsa-miR-548e-3p, hsa-miR-548f-3p, hsa-miR-5582-3p, hsa-miR-571, hsa-miR-6086, hsa-miR-6513-5p, hsa-miR-6756-3p, hsa-miR-6779-5p, hsa-miR-6780a-5p, hsa-miR-6785-5p, hsa-miR-6788-5p, hsa-miR-6799-5p, hsa-miR-6832-3p, hsa-miR-6883-5p, hsa-miR-7106-5p, hsa-miR-7977, hsa-miR-887-5p, hsa-miR-95-3p

microRNA set: SNX1
